Structure: TL.aa
Species: Caenorhabditis elegans
Database: WormBase anatomy annotations
Description: cell, which is the anterior descendent of TL.a.
Identifier: WBbt:0006998
Parent terms: is a post-embryonic cell

Genes expressed here (2):
- lin-17 (Frizzled-4): WBPaper00027345
- psa-3 (Transcriptional coregulator psa-3): WBPaper00027741
